GO term: L-histidine import across plasma membrane
Species: Homo sapiens
Database: Gene Ontology annotations
Description: The directed movement of L-histidine from outside of a cell, across the plasma membrane and into the cytosol.
Identifier: GO:1903810
Synonyms: L-histidine import into cell
Parent terms: is a L-histidine transmembrane transport; is a amino acid import across plasma membrane
Aspect: biological process
Evidence codes: IDA direct assay; IEA electronic annotation; ISS sequence or structural similarity

Genes annotated directly (2):
- SLC38A3 (solute carrier family 38 member 3): involved in, ISS; IEA
- SLC7A1 (solute carrier family 7 member 1): involved in, IDA PMID:11591158
